Transcription factor: ZNF860 (zinc finger protein 860)
Species: Homo sapiens
Database: ChEA3 tissue library, circulatory
Content: genes co-expressed with the factor in samples of this tissue

Co-expressed genes (300):
CCT5, DDX12P, TRIP13, NSUN2, UBE2FP1, DKC1, SSRP1, RP11-22B23.1, ENO1, KIF2C, CDCA5, KIF4A, COPS3, RHEBL1, RECQL4, HENMT1, PCNA, CNTF, FANCA, MYBL2, TRAIP, NELFCD, ORC1, GPRIN1, USP43,
HMGB2P1, YBX1, PIMREG, EXOSC10, E2F1, NOP56, DNAJC9, FAM81A, MT1E, CDC45, EZH2, NCAPG2, DDX11, PLS1, GPRC5D, WDR5, WDR62, MCM7, SACK1D, SUV39H1, SNRPB, E2F2, CDCA8, DDX27, PHF21B,
MCIDAS, TIGD3, TP73, PAQR4, CCT2, IFNLR1, DFFBP1, MANEAL, NOP2, SACK1B, CSPG5, ZNF473, ADGRB1, MND1, C5orf34, CDC42BPG, CLPTM1L, EXO1, CCNE1, CENPH, PAX2, LARGE2, NMU, RIPPLY2, TRIM7,
PSMC3IP, SEPTIN14P12, UBE2C, HESX1, BRD9, CATSPERQ, ZWINT, ACTR5, CAPSL, SPINT2, RPS6KA1, MCM2, COCH, DROSHA, EPHA6, POC1A, CTNNBL1, PKMYT1, NEUROG2, ARHGEF16, TPX2, RP11-501C14.7, MT1JP, HYLS1, AURKB,
MTFR2, CDT1, MELK, CDC20, RRP1, CYP4F29P, LIG1, PRIM1, UGT2B7, MCM5, CENPA, LSR, LHX1, TERT, CENPN, XRCC6, TOP1MT, NUP85, CA10, ZIC2, DSN1, TK1, PLK1, AUNIP, SPMAP2,
LRRN4, PRSS22, NMD3P1, DTYMK, EBNA1BP2, RAB19, NOC2L, NASP, POLE, FBXO5, DUSP9, MNX1, SETD9, GALNT14, LAS1L, TOMM40, CLDN9, TMEM89, ZBED10P, GINS2, C19orf48P, UCN2, NCAPH2, CLDN1, NUP93,
RBFA, PPIH, NIP7, TUBA1C, KIFC1, ESPL1, RFWD3, APOBEC3B, GPR3, RRP9, MAPK8IP2, ERCC6L, RBM11, PFN1, DEPDC1B, SAPCD2, ATAD3A, NETO1, ASPNAT, TROAP, HOXC13, GNG13, IL22RA1, DCLRE1B, ATAD3B,
OTX1, BRIX1, CSE1L, CHMP1A, RP1-228P16.1, MCM3, CDC25C, ATP5MC1P4, FRMD8, UBE2S, BRSK2, KCTD14, BOP1, CDCA3, RCC1, CDKN3, MSH2, MRM3, TTF2, HDGF, SLCO4A1, MAD2L2, RFC4, MRTO4, KIRREL2,
OIP5, NBEAP3, P2RX2, AURKA, PSRC1, DHX35, S100A2, CSTF2, HJURP, CDC6, ADRM1, RFC2, MT2A, RP11-392E22.9, SYT8, KRT8, DPH2, KLHDC4, NOTUM, DUSP12, DDX19B, PRDX1, CD70, PDZK1IP1, HES6,
H2AB2, KIAA0319, DISP3, AC013467.1, MYO19, PA2G4, ALYREF, MRGBP, GRIN3A, RPA1, FAM169A, LA16C-60H5.7, C1QL4, SPAG5, GRB7, ZBED2, RIMS3, TIMELESS, TCOF1, AATF, RACGAP1, CEP72, HSD17B10, FAM241B, AHCY,
CAMSAP3, RANBP1, FBXO2, CCNO, CLPSL2, FBXO43, TUBB8P7, ZNF256, HUS1B, TGM4, RASGEF1C, UTP4, AP1M2, SMYD5, PDZD4, IDH3B, ATP5F1B, CNTROB, LRTM2, GRK6, BCL2L12, LY6K, GREP1, TINAG, FBXL16,
CHAF1B, INCENP, RARRES2P6, AC016292.3, MST1R, C1QL1, EIF3B, HMSD, MTMR8, PARL, DHCR24, LTV1, TIMCC, PSMC3, SF3A3, ECT2, PLP2, GNL2, RP11-746P2.3, CENPV, RAD51, VSTM1, H2AX, CDK5RAP1, DNAI1
